Compounds and their targets, Probes & Drugs
Organism: Homo sapiens

[N-Me,des-Sar]Gal-B2: GALR2 (biochemical pActivity 7.7); GALR1 (biochemical pActivity 6.44)
(Sar)WTLNSAGYLLGPKK(Lys-myristoyl)K: GALR2 (biochemical pActivity 7.74); GALR1 (biochemical pActivity 8.59)
(Sar)WTLNSAGYLLGPKK(Lys-lauroyl)K: GALR2 (biochemical pActivity 7.79); GALR1 (biochemical pActivity 8.85)
(Sar)WTLNSAGYLLGPKK(Lys-stearoyl)K: GALR2 (biochemical pActivity 7.82); GALR1 (biochemical pActivity 8.4)
(Sar)WTLNSAGYLLGPKK(Lys-decanoyl)K: GALR2 (biochemical pActivity 7.84); GALR1 (biochemical pActivity 8.89)
WTLNSAGYLLGPHAVGNHPSFSDKNGLTS-CONH2: GALR2 (biochemical pActivity 8.01); GALR1 (biochemical pActivity 7.29)
GALANIN: GALR2 (biochemical pActivity 8.59); GALR1 (biochemical pActivity 9.4); LGALS2 (biochemical pActivity 9.25)
GWTLNSAGYLLGPPPGFSPFR-CONH2: GALR2 (biochemical pActivity 8.72); GALR3 (biochemical pActivity 7.82); GALR1 (biochemical pActivity 10.5)
WTLNSAGYLL-CONH2: GALR2 (biochemical pActivity 8.76); GALR1 (biochemical pActivity 6.06)
GWTLNSAGYLLGPPPALALA-CONH2: GALR2 (biochemical pActivity 8.82); GALR1 (biochemical pActivity 10.0)
GWTLNSAGYLLGPRHYINLITRQRY-CONH2: GALR2 (biochemical pActivity 8.85); GALR1 (biochemical pActivity 9.52)
GALANIN (1-13)-SUBSTANCE P (5-11) AMIDE: GALR2 (biochemical pActivity 8.94); GALR1 (biochemical pActivity 7.07); GALR3 (biochemical pActivity 7.07)
Galantide (M15): GALR2 (biochemical pActivity 8.97); GALR3 (biochemical pActivity 7.4); GALR1 (biochemical pActivity 9.6)
GWTLNSAGYLLGPHAV-NH2: GALR2 (cellular pActivity 7.89); GALR1 (cellular pActivity 9.3)
alarin: GALR3 (agonist; biochemical pActivity 6.0); GALR2 (agonist; biochemical pActivity 6.0); GALR1 (agonist; biochemical pActivity 6.0)
galanin(7-29) (pig): GALR3 (agonist; biochemical pActivity 7.45); GALR1 (agonist; biochemical pActivity 8.17); GALR2 (agonist; biochemical pActivity 7.88)
HT-2157: GALR3 (antagonist; biochemical pActivity 7.76); GALR2 (antagonist; biochemical pActivity 5.0)
GalR3ant: GALR3 (antagonist; biochemical pActivity 7.76); GALR2 (antagonist; biochemical pActivity 5.0); GALR1 (antagonist; biochemical pActivity 5.0)
SNAP 398299: GALR3 (antagonist; biochemical pActivity 8.27); GALR2 (antagonist; biochemical pActivity 6.0)
PD178164: GALR3 (biochemical pActivity 6.07); IDO1 (biochemical pActivity 5.59)
PD230787: GALR3 (biochemical pActivity 6.22)
PD178161: GALR3 (biochemical pActivity 6.36)
PD066617: GALR3 (biochemical pActivity 6.54); GALR1 (biochemical pActivity 6.96); GALR2 (biochemical pActivity 8.39)
GALANIN (HUMAN): GALR3 (biochemical pActivity 7.16); GALR2 (biochemical pActivity 8.63); GALR1 (biochemical pActivity 7.51)
GALANTIDE: GALR3 (biochemical pActivity 7.4); GALR1 (biochemical pActivity 10.02); GALR2 (biochemical pActivity 8.98)
ETILEFRINE: GALR3 (cellular pActivity 5.88)
sangivamycin: GALR3 (cellular pActivity 5.89)
PD060308: GANC (inhibitor); GANAB (inhibitor); GAA (inhibitor)
DL-Glyceraldehyde 3-phosphate: GAP (substrate; covalent); PHNY (substrate; covalent); GAPA1 (substrate; covalent)
PD059681: GAPC (biochemical pActivity 5.7)
(+)-Rutamarin alcohol: GAPDH (biochemical pActivity 4.26)
PD021011: GAPDH (biochemical pActivity 4.41)
ANGELI'S SALT: GAPDH (biochemical pActivity 6.4)
PD156468: GAPDH (biochemical pActivity 6.7)
Heptelidic Acid: GAPDH (inhibitor; covalent)
OMIGAPIL: GAPDH (modulator)
CHEMBL605580: GART (biochemical pActivity 5.48; cellular pActivity 5.12); SLC46A1 (cellular pActivity 6.32)
PD081588: GART (biochemical pActivity 5.7); FOLR1 (biochemical pActivity 7.08)
LOMETREXOL: GART (biochemical pActivity 7.22; cellular pActivity 8.04)
PD119717: GART (biochemical pActivity 7.22; cellular pActivity 8.46); SLC46A1 (cellular pActivity 6.64); FOLR1 (cellular pActivity 8.74)
